# Cornelia de Lange syndrome 3

Organism: Homo sapiens
Source: Alliance of Genome Resources disease annotations
Evidence codes: IAGP association of genotype and phenotype; IEA electronic annotation

A Cornelia de Lange syndrome that has material basis in heterozygous mutation in the SMC3 gene on chromosome 10q25.2.

Associated genes (1):
- SMC3 (structural maintenance of chromosomes 3): implicated via orthology, IEA based on SMC3 (Dme), Smc3 (Mmu) | implicated, IAGP

Identifier: DOID:0080507
Synonyms: CDLS3; Cornelia De Lange syndrome 3 with or without midline brain defects; SMC3-RELATED CONDITION
Parent terms: is a autosomal dominant disease; is a Cornelia de Lange syndrome
